Organism: Homo sapiens
Source: miEAA, GO Annotations indirect mature

microRNAs (732):
hsa-miR-93-5p, hsa-miR-424-5p, hsa-miR-10a-5p, hsa-miR-6808-3p, hsa-miR-499a-3p, hsa-miR-548j-5p, hsa-miR-7110-5p, hsa-let-7c-3p, hsa-miR-200a-3p, hsa-miR-6752-5p, hsa-miR-4257, hsa-miR-6835-5p, hsa-miR-296-5p, hsa-miR-615-3p, hsa-miR-146a-5p, hsa-miR-4279, hsa-miR-532-3p, hsa-miR-559, hsa-miR-520e-3p, hsa-miR-497-5p, hsa-miR-4646-5p, hsa-miR-3680-5p, hsa-miR-181c-5p, hsa-miR-122-5p, hsa-miR-542-5p,
hsa-miR-6867-3p, hsa-miR-3180-5p, hsa-miR-4753-3p, hsa-miR-668-3p, hsa-miR-6754-5p, hsa-let-7a-5p, hsa-miR-4685-3p, hsa-miR-214-3p, hsa-miR-7-1-3p, hsa-miR-490-5p, hsa-miR-766-3p, hsa-miR-342-3p, hsa-miR-100-5p, hsa-miR-4760-3p, hsa-miR-548x-5p, hsa-miR-568, hsa-miR-6838-5p, hsa-miR-5008-5p, hsa-miR-376a-5p, hsa-miR-143-5p, hsa-miR-23a-3p, hsa-miR-5000-5p, hsa-miR-301b-3p, hsa-miR-7106-5p, hsa-miR-6814-5p,
hsa-miR-1264, hsa-miR-5571-3p, hsa-miR-155-3p, hsa-miR-491-5p, hsa-miR-595, hsa-miR-642b-3p, hsa-miR-548ae-3p, hsa-let-7e-5p, hsa-miR-548ad-5p, hsa-miR-16-2-3p, hsa-miR-143-3p, hsa-miR-4698, hsa-miR-15a-5p, hsa-miR-3605-5p, hsa-miR-125b-1-3p, hsa-miR-574-3p, hsa-miR-196b-5p, hsa-miR-30e-5p, hsa-miR-4433a-3p, hsa-miR-3144-3p, hsa-miR-30d-5p, hsa-miR-6845-3p, hsa-miR-660-3p, hsa-miR-548a-5p, hsa-miR-6847-5p,
hsa-miR-4708-5p, hsa-miR-4719, hsa-miR-146b-5p, hsa-miR-1228-3p, hsa-miR-6133, hsa-miR-4524a-3p, hsa-miR-4267, hsa-miR-133b, hsa-miR-3679-5p, hsa-miR-6779-5p, hsa-miR-6800-3p, hsa-miR-483-3p, hsa-miR-383-3p, hsa-miR-4297, hsa-miR-3622b-5p, hsa-miR-384, hsa-miR-4742-3p, hsa-miR-1184, hsa-miR-6085, hsa-miR-1273h-5p, hsa-miR-7113-3p, hsa-miR-4798-3p, hsa-miR-3941, hsa-miR-155-5p, hsa-miR-3121-5p,
hsa-miR-4670-3p, hsa-miR-339-5p, hsa-miR-6797-5p, hsa-miR-4703-3p, hsa-miR-4784, hsa-miR-544b, hsa-miR-655-3p, hsa-miR-548am-5p, hsa-miR-548d-3p, hsa-miR-205-5p, hsa-miR-124-3p, hsa-miR-19b-3p, hsa-miR-1304-3p, hsa-miR-203a-3p, hsa-miR-5010-3p, hsa-miR-5196-5p, hsa-miR-3689b-3p, hsa-miR-6842-3p, hsa-miR-545-5p, hsa-miR-329-3p, hsa-miR-3609, hsa-let-7a-2-3p, hsa-miR-6763-5p, hsa-miR-3973, hsa-miR-625-5p,
hsa-miR-6789-3p, hsa-miR-454-3p, hsa-miR-27a-5p, hsa-miR-29a-5p, hsa-miR-4270, hsa-miR-498-5p, hsa-miR-520c-3p, hsa-miR-4469, hsa-miR-519b-3p, hsa-miR-3121-3p, hsa-miR-548av-3p, hsa-miR-106a-3p, hsa-miR-3158-5p, hsa-miR-450a-2-3p, hsa-miR-3184-3p, hsa-miR-3646, hsa-miR-2110, hsa-miR-6786-3p, hsa-miR-3927-5p, hsa-miR-548w, hsa-miR-548as-5p, hsa-miR-181b-3p, hsa-miR-106b-3p, hsa-miR-6849-3p, hsa-miR-548ah-3p,
hsa-miR-6504-3p, hsa-miR-29a-3p, hsa-miR-5702, hsa-miR-520a-5p, hsa-miR-6803-5p, hsa-miR-30a-5p, hsa-miR-4477a, hsa-miR-5189-3p, hsa-miR-6813-5p, hsa-miR-4768-3p, hsa-miR-192-3p, hsa-miR-193b-3p, hsa-miR-4430, hsa-miR-8485, hsa-miR-6881-3p, hsa-miR-148a-3p, hsa-miR-515-5p, hsa-miR-4480, hsa-miR-6778-5p, hsa-miR-6780a-5p, hsa-miR-584-5p, hsa-miR-6862-5p, hsa-miR-411-3p, hsa-miR-3177-5p, hsa-miR-6832-5p,
hsa-miR-1277-5p, hsa-miR-6751-3p, hsa-miR-424-3p, hsa-miR-3191-5p, hsa-miR-670-3p, hsa-miR-3157-5p, hsa-miR-142-3p, hsa-miR-197-3p, hsa-miR-5682, hsa-miR-495-5p, hsa-miR-1287-5p, hsa-miR-335-5p, hsa-miR-217-5p, hsa-miR-379-3p, hsa-miR-197-5p, hsa-miR-548aj-5p, hsa-miR-3150a-3p, hsa-miR-145-5p, hsa-miR-3154, hsa-miR-3616-5p, hsa-miR-4692, hsa-miR-218-5p, hsa-miR-5582-3p, hsa-miR-137-3p, hsa-miR-562,
hsa-miR-548ay-5p, hsa-miR-573, hsa-miR-371a-3p, hsa-miR-4303, hsa-miR-6780a-3p, hsa-miR-4458, hsa-miR-6516-5p, hsa-miR-195-5p, hsa-miR-6751-5p, hsa-miR-29c-3p, hsa-miR-6842-5p, hsa-miR-583, hsa-miR-6880-5p, hsa-miR-6502-3p, hsa-miR-502-3p, hsa-miR-1244, hsa-miR-548h-5p, hsa-miR-4695-3p, hsa-miR-548bb-3p, hsa-miR-18a-5p, hsa-let-7c-5p, hsa-miR-4789-5p, hsa-miR-130b-3p, hsa-miR-200c-5p, hsa-miR-371b-5p,
hsa-miR-3912-3p, hsa-miR-6086, hsa-miR-3926, hsa-miR-6777-3p, hsa-miR-1229-5p, hsa-miR-6831-5p, hsa-miR-4718, hsa-miR-6868-5p, hsa-miR-6799-5p, hsa-miR-6499-3p, hsa-miR-6894-5p, hsa-miR-935, hsa-miR-6512-3p, hsa-miR-519d-3p, hsa-miR-5696, hsa-miR-377-3p, hsa-miR-582-3p, hsa-miR-154-3p, hsa-miR-1276, hsa-miR-3677-5p, hsa-miR-6769b-3p, hsa-miR-4328, hsa-miR-5680, hsa-miR-6887-3p, hsa-miR-216b-3p,
hsa-miR-4638-5p, hsa-miR-3123, hsa-miR-8069, hsa-let-7g-3p, hsa-miR-181b-5p, hsa-miR-744-3p, hsa-miR-144-3p, hsa-miR-125a-3p, hsa-miR-1252-3p, hsa-miR-4713-5p, hsa-miR-4741, hsa-miR-4484, hsa-miR-494-3p, hsa-miR-92a-3p, hsa-miR-548as-3p, hsa-miR-221-5p, hsa-miR-1249-5p, hsa-miR-501-3p, hsa-miR-20a-5p, hsa-miR-1-3p, hsa-miR-3157-3p, hsa-miR-27b-3p, hsa-miR-185-3p, hsa-miR-4770, hsa-miR-4287,
hsa-miR-548ar-5p, hsa-miR-19a-3p, hsa-miR-6858-3p, hsa-miR-3620-3p, hsa-miR-4704-3p, hsa-miR-3156-3p, hsa-miR-129-5p, hsa-miR-6817-3p, hsa-miR-7150, hsa-miR-7856-5p, hsa-miR-302a-3p, hsa-miR-6871-3p, hsa-miR-3183, hsa-miR-425-5p, hsa-miR-3133, hsa-miR-125b-5p, hsa-miR-5093, hsa-miR-3920, hsa-miR-889-5p, hsa-miR-511-3p, hsa-miR-4756-5p, hsa-miR-3201, hsa-miR-302b-3p, hsa-miR-6864-3p, hsa-miR-1238-3p,
hsa-miR-585-3p, hsa-miR-6129, hsa-miR-1199-5p, hsa-miR-548f-5p, hsa-miR-190a-3p, hsa-miR-664b-3p, hsa-miR-5589-3p, hsa-miR-200a-5p, hsa-miR-4727-3p, hsa-miR-3135b, hsa-miR-4786-5p, hsa-miR-1255a, hsa-miR-4324, hsa-miR-3689a-3p, hsa-miR-6830-3p, hsa-miR-7853-5p, hsa-miR-25-3p, hsa-miR-6769a-3p, hsa-miR-1255b-5p, hsa-miR-6515-3p, hsa-miR-1295b-5p, hsa-miR-148a-5p, hsa-miR-548ah-5p, hsa-miR-718, hsa-miR-8064,
hsa-miR-4768-5p, hsa-miR-185-5p, hsa-miR-526b-3p, hsa-miR-892c-5p, hsa-miR-548s, hsa-miR-4441, hsa-miR-6741-3p, hsa-miR-188-3p, hsa-miR-6869-5p, hsa-miR-548n, hsa-miR-1268a, hsa-miR-548ar-3p, hsa-miR-548ap-5p, hsa-miR-652-5p, hsa-miR-3120-3p, hsa-miR-34a-3p, hsa-miR-195-3p, hsa-miR-133a-5p, hsa-miR-7515, hsa-miR-4739, hsa-miR-492, hsa-miR-548f-3p, hsa-miR-1-5p, hsa-miR-5196-3p, hsa-miR-219a-5p,
hsa-miR-3666, hsa-miR-9-5p, hsa-miR-4311, hsa-miR-1250-3p, hsa-miR-889-3p, hsa-miR-519e-5p, hsa-miR-6840-3p, hsa-miR-1286, hsa-miR-6130, hsa-let-7b-5p, hsa-miR-519c-3p, hsa-miR-3672, hsa-miR-1307-3p, hsa-miR-522-3p, hsa-miR-28-5p, hsa-miR-6127, hsa-miR-4761-3p, hsa-miR-5698, hsa-miR-548ae-5p, hsa-miR-495-3p, hsa-miR-6857-5p, hsa-miR-4252, hsa-miR-4710, hsa-miR-518c-3p, hsa-miR-6770-5p,
hsa-miR-216b-5p, hsa-miR-888-5p, hsa-miR-4766-5p, hsa-miR-6771-3p, hsa-miR-885-5p, hsa-miR-451a, hsa-miR-101-3p, hsa-miR-216a-5p, hsa-miR-150-5p, hsa-let-7f-5p, hsa-miR-6873-3p, hsa-miR-6791-3p, hsa-miR-4796-3p, hsa-miR-520h, hsa-miR-499b-3p, hsa-miR-7-5p, hsa-miR-4643, hsa-miR-6500-3p, hsa-miR-17-5p, hsa-miR-15b-5p, hsa-miR-30b-5p, hsa-miR-765, hsa-miR-3915, hsa-miR-301a-3p, hsa-miR-103a-3p,
hsa-miR-6755-3p, hsa-miR-8073, hsa-miR-548aj-3p, hsa-miR-616-3p, hsa-miR-524-5p, hsa-miR-6859-3p, hsa-miR-320a-3p, hsa-miR-138-1-3p, hsa-miR-551b-5p, hsa-miR-9-3p, hsa-miR-3925-5p, hsa-miR-6785-5p, hsa-miR-132-3p, hsa-miR-136-5p, hsa-miR-1200, hsa-miR-30b-3p, hsa-miR-6873-5p, hsa-miR-17-3p, hsa-miR-759, hsa-miR-1321, hsa-miR-4271, hsa-miR-7973, hsa-miR-297, hsa-miR-1185-5p, hsa-miR-1260b,
hsa-miR-4689, hsa-miR-409-3p, hsa-miR-6846-3p, hsa-miR-4791, hsa-miR-4762-3p, hsa-miR-5787, hsa-miR-16-5p, hsa-miR-520d-5p, hsa-miR-6806-5p, hsa-miR-5694, hsa-miR-302d-5p, hsa-miR-6795-3p, hsa-miR-194-3p, hsa-miR-4795-5p, hsa-miR-1179, hsa-miR-4779, hsa-miR-4301, hsa-miR-4505, hsa-miR-510-3p, hsa-miR-298, hsa-miR-4460, hsa-miR-4668-5p, hsa-miR-1233-5p, hsa-miR-6077, hsa-miR-10b-3p,
hsa-miR-3150b-3p, hsa-miR-548am-3p, hsa-miR-493-3p, hsa-miR-4253, hsa-miR-129-2-3p, hsa-miR-548aq-5p, hsa-miR-3132, hsa-miR-125a-5p, hsa-miR-6888-5p, hsa-miR-520b-3p, hsa-miR-3691-3p, hsa-miR-567, hsa-miR-5011-5p, hsa-miR-139-3p, hsa-miR-6756-3p, hsa-miR-6749-3p, hsa-miR-181a-5p, hsa-miR-4510, hsa-miR-6720-5p, hsa-miR-500a-5p, hsa-miR-340-5p, hsa-miR-548az-3p, hsa-miR-3921, hsa-miR-142-5p, hsa-miR-454-5p,
hsa-miR-149-3p, hsa-miR-6794-5p, hsa-miR-4709-3p, hsa-miR-152-3p, hsa-miR-378a-3p, hsa-miR-548ad-3p, hsa-miR-6883-5p, hsa-miR-6773-3p, hsa-miR-130b-5p, hsa-miR-3606-5p, hsa-miR-548j-3p, hsa-miR-7111-3p, hsa-miR-4506, hsa-miR-301a-5p, hsa-miR-9500, hsa-miR-2467-3p, hsa-miR-449b-3p, hsa-miR-146a-3p, hsa-miR-126-5p, hsa-miR-4500, hsa-miR-501-5p, hsa-miR-548ab, hsa-miR-223-3p, hsa-miR-222-3p, hsa-miR-513a-5p,
hsa-miR-513b-5p, hsa-miR-5699-5p, hsa-miR-579-3p, hsa-miR-6853-5p, hsa-miR-1470, hsa-miR-186-5p, hsa-miR-221-3p, hsa-miR-6088, hsa-miR-200c-3p, hsa-miR-4438, hsa-miR-7110-3p, hsa-miR-6079, hsa-miR-3163, hsa-miR-135b-5p, hsa-miR-548ak, hsa-miR-642a-3p, hsa-miR-519d-5p, hsa-miR-20a-3p, hsa-miR-4736, hsa-miR-548h-3p, hsa-miR-6867-5p, hsa-miR-548d-5p, hsa-miR-4263, hsa-miR-6782-5p, hsa-miR-3614-3p,
hsa-miR-4653-3p, hsa-miR-190b-5p, hsa-miR-4514, hsa-miR-3130-5p, hsa-miR-5581-5p, hsa-miR-5000-3p, hsa-miR-23b-3p, hsa-miR-3658, hsa-miR-548aq-3p, hsa-miR-3689c, hsa-miR-4789-3p, hsa-miR-7851-3p, hsa-miR-3662, hsa-miR-31-5p, hsa-miR-2116-3p, hsa-miR-4495, hsa-miR-5590-3p, hsa-miR-3160-5p, hsa-miR-5584-5p, hsa-miR-129-1-3p, hsa-miR-32-5p, hsa-miR-377-5p, hsa-miR-3688-3p, hsa-miR-487a-3p, hsa-miR-2861,
hsa-miR-877-3p, hsa-miR-21-3p, hsa-miR-153-3p, hsa-miR-98-5p, hsa-miR-6074, hsa-miR-182-5p, hsa-miR-126-3p, hsa-miR-7844-5p, hsa-miR-874-5p, hsa-miR-944, hsa-miR-3936, hsa-miR-10b-5p, hsa-miR-141-3p, hsa-miR-3665, hsa-miR-638, hsa-miR-204-3p, hsa-miR-302b-5p, hsa-miR-105-5p, hsa-miR-6807-5p, hsa-miR-6810-5p, hsa-miR-1260a, hsa-miR-301b-5p, hsa-miR-26a-5p, hsa-miR-374c-5p, hsa-miR-616-5p,
hsa-miR-7-2-3p, hsa-miR-657, hsa-miR-380-3p, hsa-miR-6758-5p, hsa-miR-1537-5p, hsa-miR-3671, hsa-miR-4725-3p, hsa-miR-892b, hsa-miR-335-3p, hsa-miR-423-3p, hsa-miR-937-5p, hsa-miR-22-3p, hsa-miR-630, hsa-miR-2113, hsa-miR-548ac, hsa-miR-30c-5p, hsa-miR-199a-3p, hsa-miR-769-5p, hsa-miR-1912-3p, hsa-miR-5186, hsa-miR-3908, hsa-let-7g-5p, hsa-miR-192-5p, hsa-miR-4716-3p, hsa-miR-4728-5p,
hsa-miR-106b-5p, hsa-miR-642a-5p, hsa-miR-3127-3p, hsa-miR-490-3p, hsa-miR-130a-3p, hsa-miR-6792-5p, hsa-miR-27a-3p, hsa-miR-4747-5p, hsa-miR-520g-3p, hsa-miR-504-3p, hsa-miR-519a-3p, hsa-miR-7113-5p, hsa-miR-3614-5p, hsa-miR-196a-5p, hsa-miR-29b-3p, hsa-miR-181b-2-3p, hsa-miR-3685, hsa-miR-1265, hsa-miR-548i, hsa-miR-548x-3p, hsa-miR-224-3p, hsa-miR-5693, hsa-miR-4295, hsa-miR-107, hsa-miR-20b-5p,
hsa-miR-506-5p, hsa-miR-186-3p, hsa-miR-5688, hsa-let-7i-5p, hsa-miR-6815-3p, hsa-miR-372-3p, hsa-miR-4286, hsa-miR-4420, hsa-miR-193a-3p, hsa-miR-548o-5p, hsa-miR-486-5p, hsa-miR-5007-3p, hsa-miR-135a-5p, hsa-miR-373-3p, hsa-miR-525-5p, hsa-miR-1268b, hsa-miR-6858-5p, hsa-miR-548y, hsa-miR-4482-5p, hsa-miR-3928-3p, hsa-miR-3652, hsa-miR-548c-5p, hsa-miR-328-3p, hsa-miR-4272, hsa-miR-128-3p,
hsa-miR-4639-3p, hsa-miR-4261, hsa-miR-130a-5p, hsa-miR-2355-5p, hsa-miR-3924, hsa-miR-3914, hsa-miR-6073, hsa-miR-375-3p, hsa-miR-4675, hsa-miR-6809-3p, hsa-miR-96-3p, hsa-miR-6833-3p, hsa-miR-92b-3p, hsa-miR-4804-3p, hsa-miR-4802-3p, hsa-miR-4999-5p, hsa-miR-766-5p, hsa-miR-6877-5p, hsa-miR-373-5p, hsa-miR-4769-3p, hsa-miR-371b-3p, hsa-miR-6734-3p, hsa-miR-6780b-5p, hsa-miR-6829-3p, hsa-miR-223-5p,
hsa-miR-548b-5p, hsa-miR-3927-3p, hsa-miR-6837-5p, hsa-miR-494-5p, hsa-miR-222-5p, hsa-miR-148b-3p, hsa-miR-5190, hsa-miR-6828-5p, hsa-miR-92a-1-5p, hsa-miR-543, hsa-miR-548e-3p, hsa-miR-7975, hsa-miR-362-3p, hsa-miR-5003-5p, hsa-miR-106a-5p, hsa-miR-4691-5p, hsa-miR-548z, hsa-let-7d-5p, hsa-miR-6792-3p, hsa-miR-484, hsa-miR-26b-5p, hsa-miR-875-5p, hsa-miR-6856-5p, hsa-miR-18b-3p, hsa-miR-370-5p,
hsa-miR-6732-3p, hsa-miR-429, hsa-miR-548a-3p, hsa-miR-548g-5p, hsa-miR-6512-5p, hsa-miR-183-5p, hsa-miR-4723-3p, hsa-miR-548bb-5p, hsa-miR-21-5p, hsa-miR-133a-3p, hsa-miR-1205, hsa-miR-603, hsa-miR-491-3p, hsa-miR-4685-5p, hsa-miR-548au-5p, hsa-miR-382-5p, hsa-miR-26a-2-3p, hsa-miR-6781-5p, hsa-miR-550a-3p, hsa-miR-26a-1-3p, hsa-miR-4436a, hsa-miR-4667-3p, hsa-miR-455-3p, hsa-miR-6826-5p, hsa-miR-411-5p,
hsa-miR-6883-3p, hsa-miR-215-5p, hsa-miR-873-5p, hsa-miR-4653-5p, hsa-miR-607, hsa-miR-4691-3p, hsa-miR-302a-5p

microRNA set: learning or memory (GO:0007611)
